# BL6398 (BCAR3)

Organism: Homo sapiens
Source: Harmonizome dataset NURSA Protein Complexes
Set type: protein complex
Association: protein-protein complex associations by identification of protein in complex recovered using IP-MS
Measurement: protein complex by immuno-precipitation followed by mass spectrometry

Genes (164):
ACTG1, ACTL6A, ACTR5, API5, ARFGAP2, ARID2, ASF1A, BCAR1, BCAR3, BIRC2, C4B, CARMIL3, CCAR2, CCDC171, CCT3, CCT4, CCT6A, CCT7, CDC5L, COPZ1, CPSF6, CRBN, DCD, DDB1, DDIT4,
DDX17, DDX39A, DDX3Y, DDX46, DDX5, DDX52, DHX15, DIABLO, DLST, DNAH7, DNM2, DOCK4, DSG1, DSP, ECT2, EEF1A1, EEF1A2, EFTUD2, EIF4A3, ELOB, ELOC, ETV6, FEN1, FHL2, FLNA,
GNL3L, GOLGA4, GOLM1, GTF2I, GTF3C5, GTSE1, H2BC10, HCFC1, HDAC1, HLTF, HNRNPK, HNRNPLL, HNRNPM, HNRNPU, HSP90AA1, HSP90AB1, HSPA1B, HSPA1L, HSPA2, HSPA5, HSPA6, HSPA8, HSPB1, HSPD1, IGFBP3,
IQGAP1, IQGAP2, KGD4, KIF23, KIF2C, KIF5C, KIFC1, LMNA, LYZ, MAD1L1, MAD2L1, MATR3, MKI67, MYBL2, NACC1, NOLC1, NPM1, NUMA1, OGDH, PARP1, PBRM1, PCBP1, PCBP2, PCBP3, PDS5B,
PKN1, POLDIP3, POLR1A, POLR1E, POLR1G, POLR2H, PPP1CA, PPP1CB, PRKDC, PSME3, PTBP1, PUF60, RACGAP1, RANBP2, RANGAP1, RAVER1, RBBP7, RBM25, RBM39, RBM45, RBP7, RFC1, RFC2, RFC3, RFC4,
RFC5, RIF1, RMI2, RPA1, RPA2, RPP30, RUVBL1, RUVBL2, RXRB, S100A9, SDSL, SIMC1, SLC25A13, SMARCC2, SNRPD3, SRRM2, TANC2, TARDBP, TCOF1, TENM1, TOP2A, TOP3A, TOP3B, TRAF2, TRIM21,
TRIP13, TUBA1C, TUBA3E, TUBA4A, TUBB, TUBB2A, TUBB4B, TUBB6, TUBB7P, TXN, UBA52, WDR5, XRCC6, YRDC
